CTSF (Homo sapiens): relations recorded in MSigDB transcription factor motif sets

CTSF has its expression controlled by MAX; MYC; MYCN; NRF1.